# heart process

Organism: Gallus gallus
Source: Gene Ontology annotations
Aspect: biological process
Evidence codes: IEA electronic annotation

A circulatory system process carried out by the heart. The heart is a hollow, muscular organ, which, by contracting rhythmically, keeps up the circulation of the blood. The heart is a hollow, muscular organ, which, by contracting rhythmically, keeps up the circulation of the blood.

Genes annotated directly: involved in, IEA (5):
WWTR1, FYN, CDC42, YAP1, PPCS

Further genes annotated to more specific terms (47):
- A0A8V0ZUU8
- A0A8V1A1B4
- ACTC1 (actin alpha cardiac muscle 1)
- ANK2 (ankyrin 2)
- ATP1B1 (ATPase Na+/K+ transporting subunit beta 1)
- CACNA1C (calcium voltage-gated channel subunit alpha1 C)
- CACNA1D (calcium voltage-gated channel subunit alpha1 D)
- CACNA2D1 (calcium voltage-gated channel auxiliary subunit alpha2delta 1)
- CACNB2 (calcium voltage-gated channel auxiliary subunit beta 2)
- CASQ2 (calsequestrin 2)
- CSRP3 (cysteine and glycine rich protein 3)
- DLG1 (discs large MAGUK scaffold protein 1)
- DMD (dystrophin)
- DNM1L (dynamin 1 like)
- GATA6 (GATA binding protein 6)
- GPD1L (glycerol-3-phosphate dehydrogenase 1 like)
- GPX1 (glutathione peroxidase 1)
- GRK2 (G protein-coupled receptor kinase 2)
- GSN (gelsolin)
- KCNE1 (potassium voltage-gated channel subfamily E regulatory subunit 1)
- KCNE2 (potassium voltage-gated channel subfamily E regulatory subunit 2)
- KCNE3 (potassium voltage-gated channel subfamily E regulatory subunit 3)
- KCNE4 (potassium voltage-gated channel subfamily E regulatory subunit 4)
- KCNE5 (potassium voltage-gated channel subfamily E regulatory subunit 5)
- KCNH2 (potassium voltage-gated channel subfamily H member 2)
- KCNJ2 (Potassium inwardly rectifying channel subfamily J member 2)
- KCNJ5 (Potassium inwardly rectifying channel subfamily J member 5)
- KCNJ8 (Potassium inwardly rectifying channel subfamily J member 8)
- KCNQ1 (potassium voltage-gated channel subfamily Q member 1)
- MYH7 (myosin, heavy chain 7, cardiac muscle, beta)
- MYL2 (myosin, light chain 2, regulatory, cardiac, slow)
- MYL3 (myosin, light chain 3, alkali; ventricular, skeletal, slow)
- MYL4 (myosin, light chain 4, alkali; atrial, embryonic)
- P02610
- PKP2 (plakophilin 2)
- RAMP3 (receptor activity modifying protein 3)
- RYR2 (ryanodine receptor 2)
- SCN4B (sodium voltage-gated channel beta subunit 4)
- SGCZ (sarcoglycan zeta)
- SNTA1 (syntrophin alpha 1)
- TCAP (titin-cap)
- TNNC1 (troponin C1, slow skeletal and cardiac type)
- TNNI2 (troponin I2, fast skeletal type)
- TNNI3 (troponin I type 3 (cardiac))
- TNNT2 (troponin T2, cardiac type)
- TPM1 (tropomyosin 1)
- TRDN (triadin)

Identifier: GO:0003015
Parent terms: is a circulatory system process
Child terms with annotated genes: heart contraction (46); G protein-coupled receptor signaling pathway involved in heart process (1)
